# MEC1

Organism: Homo sapiens
Source: Harmonizome dataset DepMap CRISPR Gene Dependency
Set type: cell line
Association: gene-cell line associations by sensitivity of cell line to gene knockdown
Measurement: relative cell proliferation

Genes (806):
MTCH1, TBCK, WAS, BATF, PPP1R21, LCP1, HACD2, SLC66A2, LRWD1, ADAP1, DAGLB, AGFG1, TMEM222, MTHFD1L, CORO1A, OXSR1, RHCE, ANKH, CIB1, MTHFD2, RBM7, RUNX3, CRYZL1, ADD1, PROK2,
ITSN2, GAPVD1, TCTN3, RNF113B, SLC71A2, TPP1, ZYG11B, FCHO1, FGF2, CELF2, JAKMIP1, CCM2L, IFT70A, DMXL1, KBTBD13, FBXL17, DENND1A, AMDHD1, RBPJ, GDI2, ACOT13, TTLL9, GDF3, AMDHD2, DEF6,
TREML1, SLC35E3, CACNA1D, KRT81, TMEM208, MISP, NSUN2, PRKCH, SLC29A4, CAMK2B, GDE1, MBD2, CFAP97, ZNF253, TTLL4, CYB5D1, HMX3, CDKN2AIP, FLVCR1, MARCHF11, STEAP3, KCNN1, DOCK2, SENP1, TSPYL2,
CLDN20, PEDS1, HINT3, WASHC4, SREBF2, LRRN4, IKBKB, RAB21, OPA3, LINS1, ANKRD2, RARA, SIMC1, VPS37D, CLTA, MTA1, EBF1, HDAC1, PRDM12, PPM1E, SASH3, CD19, IFIH1, ADCY9, PRICKLE3,
LCAT, F9, SSH2, HTRA2, FUS, IL11, MTHFR, CREB3L4, CNOT10, TMEM41A, PTH1R, PAX5, BEAN1, LRRC25, INO80D, CDCA7L, CRIP2, TRAF6, DLG4, VWCE, ANKRD1, PRR11, VPS8, ZDHHC23, TNFRSF10B,
SHMT2, SLC6A12, ARL6IP6, ZNF250, SBNO2, C10orf88, MAGT1, IRF2, LRIG1, KIAA0319, ACSS1, TPK1, PDXK, UMOD, SH3GL1, B3GNT3, CLIP2, WASHC5, C3orf70, GSK3A, IER3, HNRNPUL1, ACY3, ACAD10, HFE,
POU2AF1, EIF2D, SNX20, GPR156, LRP11, UBAP2, IL17B, ASF1B, DDX39A, TNR, MIIP, ALDH18A1, FSCN1, C1QL1, OR3A1, COX8C, NRL, PDSS2, DIAPH2, PARD6A, LMBR1L, CD72, PPIL6, DHX32, FYRD1,
ANKRD10, ULK1, PIK3CD, OSCP1, NRAP, CDK5RAP2, FGFBP3, IRF4, WASHC3, CES3, DDIT3, SPACA9, JOSD1, CRYGC, FLCN, ARHGAP45, CEP57, CD34, RAB5C, SIDT2, KLK14, NAGPA, DNAJC14, STK10, ID3,
ROPN1B, IRF2BP1, DHX40, DERL1, SOAT1, ACSL4, CCDC22, SOX12, CYP3A4, NCDN, ATP7A, DUSP14, ATXN2L, SARDH, TNFRSF11B, SLC38A12, RASL10A, H4C4, ZIC1, GCGR, ZFYVE1, RCN1, ZIC2, PDZD11, IL17D,
ADAM20, PAXX, COL9A2, DHRS7C, ACADS, ZFP36, CCL22, FANCL, AP1M1, MTA2, NSUN5, SCAMP3, ULBP2, KLRC2, CA13, IGFBP4, ST6GALNAC6, GIT1, KRT2, CCNI2, TMEM121, EPB41L4A, COMP, FNDC10, TMEM219,
FANCA, MAP4, METTL23, NTN4, PAGR1, WASHC2C, TGFBRAP1, MGAT2, SLC35A4, COQ3, APEX1, NICN1, ING5, PHC1, CACNA1H, TMC6, RAB35, SERPINB8, NINJ1, SPRY3, GPR148, SCO2, ZNF784, TECR, AMFR,
INHBC, ANKRA2, CYP2A13, RNF166, GALNT13, DECR2, VSTM4, GALE, CRACR2A, ELOVL5, CBX7, ZNF395, PICALM, AUTS2, SMIM24, SERPINE3, RGS17, ALAS1, SCO1, CXXC4, ZNF609, RCCD1, ADSS1, POLQ, ARHGEF15,
CLCA4, LGI4, PCNT, TMEM215, SPOCD1, CPT1A, SYK, CCNT1, H3C12, MPV17L2, FRYL, CCL27, MOGS, PSAP, MGLL, CHRAC1, PPCDC, MYOM3, CGNL1, SH3BGR, KLF12, TM9SF4, MARCHF6, CD200, RAP2B,
EMC6, ATP6V0E1, INO80E, MORN4, KLHL17, SLAMF6, OR1N2, TCP10L, STRN, TPD52L2, ARID4B, CD81, FRMD6, BMF, PQBP1, THAP3, COQ9, KHSRP, MTO1, GAA, COL6A1, MAG, RDH5, TCTN2, TBC1D13,
CDCA4, NLRP10, GALR3, CHPF, PLEKHA3, REXO2, KRTAP12-4, AK1, ZFAT, M6PR, CYP2W1, GPR17, TACR2, PLXNA3, GJC3, BORCS6, HSPA12B, TEX264, IL23A, DOK4, LSMEM2, CARD11, PXMP4, SDR39U1, FBXO42,
SLC29A2, BNC1, LMF1, ZNF185, APLP2, SLC6A7, CDK2AP2, RHBDD2, LAMTOR5, CCL25, ATP6V0A2, AK2, RABEP2, MFSD2A, NGEF, DNAJB8, BRIP1, GGCT, GNG5, SRM, IRF9, ERCC4, SLC25A1, PDCD6, DOCK3,
TRAF1, TYRO3, MOB1A, TSPYL6, BBC3, SIX5, S1PR4, PHEX, SMARCD1, FAAP100, CDC50A, KRTAP4-8, DCAF15, SPAG7, LMTK1, SKI, TP53BP1, GPR25, ROPN1L, AKAP1, RCN2, SNX9, CHRDL2, MLXIPL, AP1G1,
TSPAN14, CSNK2A2, OR2V1, TMEM239, MTCH2, SREK1IP1, NSMF, AP2A2, MICOS13, HNRNPR, ARID3C, PACS1, CYSRT1, TBC1D4, SLC10A1, PGLYRP1, CHCHD3, MEX3A, IRAK2, GLIPR2, KDSR, RTN4IP1, BLTP1, A3GALT2, GLO1,
TSGA13, CLPSL1, FAM162A, PRSS21, TBC1D20, CXCR5, THUMPD1, SCT, CLIC3, KLC3, SMURF1, MCCD1, ZDHHC24, OR2T12, CIMIP1, MZB1, MARK4, CBY2, KDM4B, FGF4, RNF135, CIMIP2B, TRIM28, FADS2, MYLK,
MUC6, AZIN1, ARMCX6, FDX1, CCR1, TRIM61, PET117, RHBDL2, CBFB, GFOD2, SRRD, NOX5, FAM86B2, MUS81, KSR1, SIGLEC11, EMC2, COLGALT1, XPO6, TXNDC15, ZFYVE21, FRMD5, FOXK1, ADIPOR2, UCP2,
POR, WDR20, TTYH3, EED, OASL, ACSM1, FAM221A, STPG3, H4C2, ARHGEF33, HRH3, ZNF281, IPO5, ODF4, POU2F2, IDH3B, SIK3, GLDC, IER5, ARNT, SLIT1, GLTP, RTP4, GABBR1, SLC20A1,
SLC34A1, RASSF5, OR4C13, RNASEH2C, CFAP46, CLPB, VAMP3, SYCP3, H3C11, JUNB, DSCC1, CARNS1, VKORC1, FGF23, ADCK5, SRL, CLIC4, ATP1B3, DBNL, CSF2, SLCO4A1, SNTB2, OR52N2, GGT6, MMGT1,
TRIM44, IGF2, EPHB2, PYM1, RADIL, GPCPD1, KEAP1, NAP1L1, TNK2, H1-5, MSMB, PCSK1N, DUSP22, IWS1, EDN2, FBXO22, LDHAL6A, WIPF1, RBM33, HCAR1, RHOBTB2, NAA80, POLG2, NIPSNAP1, DAPK1,
FGF8, FPGT, LANCL3, DNAJC25, SRPK1, TATDN2, CHID1, PRKCQ, FBXO7, ANKS1B, ZNF98, FBXO11, HIRIP3, VPS53, WDFY2, OXCT1, CAST, MARCHF8, HIGD1B, TNFAIP1, NDUFAF6, MPHOSPH6, ZNF324B, PRKD3, TMPO,
IP6K1, RGS20, EOGT, MMP15, CD2BP2, CDCP2, HNRNPA2B1, WRNIP1, HDGFL3, ZCCHC10, H4C5, RILPL2, EGR4, STK11, NMNAT1, POLR3D, COMTD1, PLEKHM3, ACD, TRIM49D1, GAS7, CAPN9, CCDC6, BTG1, CTDSP2,
KIAA2013, CAMSAP3, AP1B1, YME1L1, ANKRD13D, PDCD1, TIMM8A, CHKA, FBXL7, KIR3DL2, ZNF506, TOLLIP, OR2B3, NR2C2, PMM2, NID1, ZNF322, STT3B, KRTDAP, GSTT2B, LIG1, HKDC1, RECQL, NAA38, ACTR5,
OR2T35, ALAD, DLD, HEXIM2, PDSS1, GCFC2, POLE3, GATC, SOX30, LTC4S, PCDHGA4, RHOB, PTDSS1, TEDC2, KRABD2, ANKRD13B, SFXN3, FXYD1, TSPAN9, JAKMIP3, TFPT, ARTN, KIR3DL3, OR2W3, ADAMTS17,
PRNP, MS4A8, F3, PPP4R3A, TGFBI, BAALC, MYL3, NAGLU, GSTM1, SFT2D3, DPCD, ZNF273, C11orf87, PDE6C, GPA33, CS, FNDC9, CCL1, KRTAP13-1, NCKAP1L, TRPM4, ARHGEF38, ISOC2, VTI1B, ZNHIT1,
CDS2, TSC2, RSPH6A, H1-6, GPD2, SLC25A19, KIAA0930, RNF167, SLC35A2, SPINT1, MAT2B, WDR45, SLC30A9, TOR1AIP1, SLC31A2, GNRH2, CARS2, DFFA, HNRNPF, DQX1, RNF138, OR2D3, FCN1, FIMP1, APOA5,
MRPS30, KCNK6, MMP11, IMMP1L, ZNF394, SLC25A18, BLTP3B, TMEM116, IREB2, HSD17B12, RBSN, RILP, ATP5MC1, EIF3L, LYSET, BID, TMEM8B, INPP5J, TMEM276, MRC2, FH, PLEKHH3, PRKRIP1, METTL27, MDH2,
USP3, ELOF1, CBLN2, G0S2, OR2G3, XIAP, ENPP7, RPIA, PSMB9, RNF170, IFT81, MTHFD1, MAFK, VDAC2, UCK2, CSPG5, C19orf12, BHLHE22, MRPS18C, TIMMDC1, FAM8A1, FERRY3, HARS2, NUAK2, MINDY2,
MBLAC1, ZC3H4, DGKG, LIPT1, SLC22A14, CARM1, GPSM3, KLHL10, COA6, DPPA5, RHOXF2, ALPK2, KAZALD1, OR10V1, UNC5CL, MAP7D1, SSH1, DLAT, GRHL3, SUOX, ARF1, CAMK2G, VMA21, CCNL2, NPHS1,
ZNF276, LAMTOR1, KLHL30, VPS33B, FGFR1OP2, IL17RA

Link: https://depmap.org/portal/cell_line/ACH-000405
